PMC3414427 F3
Homo sapiens, Enrichr library PFOCR Pathways 2023

Study: PMC3414427
Set type: genes read from a pathway figure of a published paper
Resource: https://pfocr.wikipathways.org/

Genes (9):
- NPY (neuropeptide Y)
- DBH (dopamine beta-hydroxylase)
- PNMT (phenylethanolamine N-methyltransferase)
- TYR (tyrosinase)
- SNAP25 (synaptosome associated protein 25)
- CALM2 (calmodulin 2)
- TH (tyrosine hydroxylase)
- CALM1 (calmodulin 1)
- CADPS (calcium dependent secretion activator)
